# Hypertrichosis

Organism: Homo sapiens
Source: Enrichr library Jensen DISEASES
Set type: genes associated with a disease
Resource: http://diseases.jensenlab.org/

Genes (24):
- ABCC9 (ATP binding cassette subfamily C member 9)
- ARID1B (AT-rich interaction domain 1B)
- CASP14 (caspase 14)
- CLEC2A (C-type lectin domain family 2 member A)
- COL23A1 (collagen type XXIII alpha 1 chain)
- EPC2 (enhancer of polycomb 2)
- FBN1 (fibrillin 1)
- INSR (insulin receptor)
- KCNJ8 (potassium inwardly rectifying channel subfamily J member 8)
- KMT2A (lysine methyltransferase 2A)
- KRT2 (keratin 2)
- LRTM1 (leucine rich repeat transmembrane protein 1)
- MYOM2 (myomesin 2)
- PDLIM1 (PDZ and LIM domain 1)
- PRMT9 (protein arginine methyltransferase 9)
- SETBP1 (SET binding protein 1)
- SLC29A3 (solute carrier family 29 member 3)
- SMARCE1 (SWI/SNF related BAF chromatin remodeling complex subunit E1)
- SURF1 (SURF1 cytochrome c oxidase assembly factor)
- TMEM184C (transmembrane protein 184C)
- TRPS1 (transcriptional repressor GATA binding 1)
- UROD (uroporphyrinogen decarboxylase)
- USP53 (ubiquitin specific peptidase 53)
- VPS37A (VPS37A subunit of ESCRT-I)
